# cell-cell contact zone

Organism: Canis lupus familiaris
Source: Gene Ontology annotations
Aspect: cellular component
Evidence codes: IBA biological aspect of ancestor; IEA electronic annotation

Extended zone of intimate apposition between two cells containing one or more types of intercellular junctions, e.g., the intercalated disk of muscle.

Genes annotated directly (3):
- FLCN (folliculin): colocalizes with, IEA
- PKP4 (plakophilin 4): colocalizes with, IEA
- OPALIN (oligodendrocytic myelin paranodal and inner loop protein): is active in, IBA | located in, IEA | part of, IEA

Genes annotated directly: located in, IEA (10):
AHNAK, BAIAP2L2, FGFRL1, GJA1, NECTIN2, NECTIN3, PECAM1, RAP2B, RAP2C, TJP2

Genes annotated directly: is active in, IBA | located in, IEA (4):
AJAP1, CADM4, JAM3, VCL

Further genes annotated to more specific terms (23):
- SCN5A (sodium voltage-gated channel alpha subunit 5)
- FXYD1 (FXYD domain containing ion transport regulator 1)
- DSG2 (desmoglein 2)
- DSC2 (desmocollin 2)
- SCN1A (sodium voltage-gated channel alpha subunit 1)
- CXADR (CXADR Ig-like cell adhesion molecule)
- VAMP5 (vesicle associated membrane protein 5)
- CTNNA3 (catenin alpha 3)
- DSP (desmoplakin)
- MYH1 (myosin heavy chain 1)
- ITGB6 (integrin subunit beta 6)
- NRAP (nebulin related anchoring protein)
- CTNNB1 (catenin beta 1)
- PGM5 (phosphoglucomutase 5)
- ATP1B1 (ATPase Na+/K+ transporting subunit beta 1)
- FHOD1 (formin homology 2 domain containing 1)
- CDH2 (cadherin 2)
- PKP2 (plakophilin 2)
- GJA5 (gap junction protein alpha 5)
- ITGB1 (integrin subunit beta 1)
- KCNA5 (potassium voltage-gated channel subfamily A member 5)
- DES (desmin)
- SLC31A1 (solute carrier family 31 member 1)

Identifier: GO:0044291
Synonyms: cell cell contact zone
Parent terms: is a cell-cell junction
Child terms with annotated genes: intercalated disc (24)
